PMC4618350-pgen.1005610.s009.xlsx-1 DEGs UP-Associated Gene 1
Homo sapiens, Enrichr library Rummagene signatures

Study: PMC4618350
Set type: gene sets mined from supplementary tables of open-access papers
Resource: https://rummagene.com/

Labelled up (220):
AASDH ACSBG2 ACVR2A AFDN AGBL3 AGBL5 AGPAT5 ALG8 ANKFY1 ANKRD10 ANKRD11 ANKRD34B APOLD1 ASCC3 ATAT1 ATG16L2 BACH1 BBS10 BOC BPGM BTBD9 CAMTA1 CAPN10 CASC3 CCN1
CD200R1 CD200R1L CD46 CEP72 CHCHD1 CHD1 CHD3 CHORDC1 CHRAC1 CIPC CKS2 CLDN18 CMPK1 CTDP1 CYB561D1 DCK DGKE DNAAF2 DNAJA1 DNAJC28 DNAJC3 DYNC1LI1 EFCAB3 EID2B EIF3J
EIF5 EMC3 EPB41L4A EPM2AIP1 ERLIN1 ETS1 ETV5 FABP3 FAM120C FAM186B FAM219B FGFBP3 FOXD2 FOXJ2 FOXP1 FRMD6 FSD1L FSIP1 FUBP3 GLS2 GOLGB1 GOT1 GRHL3 GSK3B H2AZ1
HNRNPA3 HOXA3 HS6ST2 HSPA8 IGF1R IGF2BP3 ILF3 ITGAD ITGB1 JPH2 JRK KANSL1L KAT7 KHDC1 KHDC1L KHDC4 KLHL31 KPNA4 L3MBTL1 LGALS3 LHX1 LIMA1 LMAN1 LRRFIP2 LYSET
MAN1A1 MAPK9 MAT2A MCL1 MEIS2 MIB2 MMGT1 MOAP1 MTHFD2L NADK2 NFYC NIPBL NKX2-4 NRF1 OAS3 OSGIN2 OSMR OSTM1 PAXBP1 PAXIP1 PCIF1 PFN2 PHF2 PIGK PLPP6
PNISR PNLIPRP1 PPP1R12A PPP1R3E PPP4R3B PRPF38B PSMA5 PTPN2 PUM3 RABGAP1 RABIF RAD51 RAP2A RB1CC1 RFX3 RFXAP RMND1 RNF139 RNPC3 RPL8 RRAGC RTL8A RTL8B RTL8C RTN4
RWDD1 SAMD13 SAXO2 SCAMP1 SCUBE3 SEH1L SEPTIN7 SERINC5 SERP2 SETD5 SLC30A9 SMC2 SMN1 SMN2 SOCS4 STAM STX3 SYDE2 SYT15 SYT15B TAB2 TBK1 TBX2 TCEAL1 TEX22
TFIP11 TMEM107 TMEM147 TMEM214 TNFRSF12A TPD52L2 TPRG1L TRAM1L1 TRIM52 TRMT61A TSG101 TSPYL4 TUBB1 TUBB4B TXLNA UBR4 UQCRC2 USPL1 VAMP1 VAMP2 VPS13B WAPL WASL WDR88 XRCC2
ZBTB20 ZBTB26 ZBTB47 ZBTB5 ZEB1 ZFC3H1 ZFP2 ZFP69 ZFPM2 ZNF143 ZNF169 ZNF267 ZNF436 ZNF512 ZNF583 ZNF606 ZNF622 ZNF791 ZNF836 ZNF841
